Organism: Homo sapiens
Source: Enrichr library DepMap WG CRISPR Screens Broad CellLines 2019
Set type: genes whose CRISPR knockout reduces the fitness of a cancer cell line
Resource: https://depmap.org/

Genes (301):
DPH2, GATC, SLC35E2A, TRAF2, MRPL44, MRPL24, FSCN2, PAK2, HSPA8, GTF3C3, RNF31, NT5C, H2BC3, MAPK14, PAGR1, NDUFS8, VPS72, CWC25, ARHGAP11B, ASPM, CARS2, HAO2, PPP2R2A, CCDC144NL, SNAP29,
RBM12, KPNA6, FBXO7, VOPP1, TMEM127, SZRD1, PEX26, TREML2, HES1, MRPS28, FIS1, GPI, PABIR1, GPATCH1, MLX, CAND1, FGFR3, OR4B1, FRG2C, WDR48, SREBF1, TUBB4B, ABCG1, ANKHD1, CAPRIN1,
NSRP1, C3orf38, RAC3, KMT2D, SSR2, COMMD8, CLPS, TRNAU1AP, DTX2, WASHC5, PEF1, RANBP9, C17orf58, PPHLN1, LCMT2, LAMTOR1, PIGY, USP17L5, ADAM11, OR2A1, TMEM240, TM2D1, UBE2C, TMEM41B, TMEM143,
H2AC17, PTCD1, SP1, ACTL7A, DET1, BTBD17, BIRC2, RMND5A, KRTAP10-9, RNASEH2A, MRPL46, PPP6R3, RHPN1, RPUSD4, CTDNEP1, FAAP20, ALG6, OSBP, TRIM28, PFDN4, PRCC, DNMT1, EXT2, TRIM49C, AAAS,
TM2D3, UQCC2, DOLPP1, KLF7, S100A6, TAF5L, POLG, RBM15, GTF2H2, MED27, XYLT2, IGF1R, EEF1D, CIT, MINDY1, GATA3, CDC25A, PDE12, UFSP2, FANCF, STT3A, SAP130, KIF15, SLX9, PAXIP1,
MAEA, EGLN2, LENG1, MED25, TLE3, SLC25A28, GDI2, UPF3A, MRPL37, UBE2S, MAST3, CKAP2L, ZBTB45, EFR3A, ZPBP2, DPF2, SLC25A25, NDUFS3, ABT1, WDR83, SLBP, CCDC6, MARCHF5, CNPY2, ARHGEF7,
LRP10, RP1, SLC1A5, FSAF1, PRPF39, NFATC2IP, RHEB, MED31, COX18, GUCA2A, POGLUT1, SAMD4A, ZNF638, FOXRED1, FOXL2, NSD1, RBSN, BET1, ATP5F1A, MAPK15, ZNF133, NSMCE4A, NDUFB7, FDX2, MAFF,
OST4, MCRS1, PTAR1, CEP68, CEP97, BLOC1S3, KIFBP, METTL23, COX4I1, SLC35G3, GPHRA, NPIPA5, IRS2, RXRA, TMEM165, EXT1, BRIP1, API5, GRHL2, NDUFC2, MINDY2, DAXX, FBXO47, IRF2, ATP5PB,
SLC4A1AP, HAPLN2, CAMLG, GADD45GIP1, ATP5MG, STX4, TUBD1, POFUT1, SYT15, DDX28, MRPL23, RAB35, SLC39A10, DNAJA1, CCP110, TBC1D28, CS, LIN54, LTBP3, HNRNPH3, MRPS18C, ADNP, COX19, PTDSS1, KRAS,
SYNCRIP, B3GALT6, TM7SF2, SREK1, CEPT1, KRTAP10-8, SLC35B2, WSB2, NDUFB3, METRNL, CHTOP, KRTAP10-1, PDCL, FOXD4L1, TEKT2, RBX1, DPH1, MED15, CTU1, MMP17, NIPBL, CD1D, NDUFA10, REXO2, FIG4,
KLF5, DROSHA, MCM10, CCDC137, DPH5, SSB, LCE3A, DPY30, CLDN7, ZNF335, NDUFA5, ODR4, GOLGA6L10, NSUN4, GOLGA8N, GGT1, CDH24, ASH2L, KRTAP21-1, CEP135, SOX10, OPA1, BCL2L2, RRAGC, ADAT3,
CCNL2, CENPF, TBP, SSR1, HNRNPUL2, TNFSF10, NPIPB5, TSC22D2, SGCE, OR4N2, PRAMEF5, USE1, TRIT1, TADA1, CARM1, PIGL, MTG1, TEAD3, PIGS, TIE1, DDX39B, TWF1, SRRD, LARP1, NFYA,
ACTG1

Gene set: RT-112
